# regulation of systemic arterial blood pressure by aortic arch baroreceptor feedback

Organism: Mus musculus
Source: Gene Ontology annotations
Aspect: biological process
Evidence codes: IMP mutant phenotype

The process that modulates blood pressure by sensing the amount of stretch occurring in the aorta and responding to the input via central nervous system control.

Genes annotated directly (1):
- Asic2 (acid-sensing ion channel 2): acts upstream of or within, IMP PMID:20064394

Identifier: GO:0003026
Synonyms: aortic arch baroreceptor control of systemic arterial blood pressure
Parent terms: is a nervous system process involved in regulation of systemic arterial blood pressure; part of regulation of systemic arterial blood pressure by baroreceptor feedback
